# Otosclerosis

Organism: Homo sapiens
Source: DisGeNET, all sources
Class: Disease or Syndrome

Score 0.1 to 0.3 (8):
COL1A1, RELN, COL1A2, GDF6, BPTF, PSMD12, TGFB1, ZNF383

Score below 0.1, mostly text-mined (41):
- OTSC2 (otosclerosis 2)
- TNFRSF11B (TNF receptor superfamily member 11b)
- OTSC1 (otosclerosis 1)
- NOG (noggin)
- HLA-A (major histocompatibility complex, class I, A)
- CD46 (CD46 molecule)
- TNF (tumor necrosis factor)
- BMP2 (bone morphogenetic protein 2)
- BMP4 (bone morphogenetic protein 4)
- BTF3P11 (basic transcription factor 3 pseudogene 11)
- SERPINF1 (serpin family F member 1)
- REN (renin)
- AGT (angiotensinogen)
- AGTR1 (angiotensin II receptor type 1)
- ANGPT2 (angiopoietin 2)
- VPS51 (VPS51 subunit of GARP complex)
- CP (ceruloplasmin)
- ACE (angiotensin I converting enzyme)
- SLC26A2 (solute carrier family 26 member 2)
- GC (GC vitamin D binding protein)
- GH2 (growth hormone 2)
- HLA-B (major histocompatibility complex, class I, B)
- HLA-C (major histocompatibility complex, class I, C)
- HMGB1 (high mobility group box 1)
- HNF4A (hepatocyte nuclear factor 4 alpha)
- IGF1 (insulin like growth factor 1)
- IL6 (interleukin 6)
- ITGAV (integrin subunit alpha V)
- PON1 (paraoxonase 1)
- MAPK3 (mitogen-activated protein kinase 3)
- SP1 (Sp1 transcription factor)
- VDR (vitamin D receptor)
- MEPE (matrix extracellular phosphoglycoprotein)
- ZNF410 (zinc finger protein 410)
- STRC (stereocilin)
- OTSC3 (otosclerosis 3)
- OTSC4 (otosclerosis 4)
- OTSC5 (otosclerosis 5)
- THEMIS (thymocyte selection associated)
- OTSC7 (otosclerosis 7)
- OTSC10 (otosclerosis 10)

UMLS: C0029899
